Organism: Homo sapiens
Source: Enrichr library GO Biological Process 2026
Set type: genes annotated to a Gene Ontology biological process
Resource: http://www.geneontology.org/

Genes (9):
- DNPH1 (2'-deoxynucleoside 5'-phosphate N-hydrolase 1)
- HINT1 (histidine triad nucleotide binding protein 1)
- NT5C1B (5'-nucleotidase, cytosolic IB)
- NT5C2 (5'-nucleotidase, cytosolic II)
- NT5DC4 (5'-nucleotidase domain containing 4)
- NUDT12 (nudix hydrolase 12)
- NUDT15 (nudix hydrolase 15)
- NUDT17 (nudix hydrolase 17)
- SARM1 (sterile alpha and TIR motif containing 1)

Set: Purine Nucleotide Catabolic Process (GO:0006195)
